# ZNF780B (zinc finger protein 780B)

Organism: Homo sapiens
Source: ChEA3 tissue library, endocrine glands
Content: genes co-expressed with the factor in samples of this tissue

Co-expressed genes (300):
CCDC171, ZNF528, LONP2, CCDC30, MYORG, ZNF208, NXNL2, SLC35A5, ZNF254, CEP68, NRDE2, ASAH2B, EEF1AKMT3, MX2, ATAD2B, ACOT11, ZNF549, RIC8B, MAPKAPK5, ZNF577, MED14, POMK, CSMD1, CYP4F30P, KYNU,
THEMIS, PARP8, PPIL4, ATRIP, NAT16, SLC6A14, CEACAM5, RP5-1121H13.1, CHAD, ZNF699, UGT1A4, AC006499.6, SERPINB13, OR4L1, MTND2P31, CDKL4, BRICD5, KARS1P3, TBC1D32, SLC11A2, CASK, BNIPL, CAPN12, KIRREL2, CCDC15,
ASMT, SRPK3, INTU, TREX1, RP1-3E10.2, CTD-2553L13.7, ZNF362, ERVW-1, RP11-124L9.2, CCDC146, RP11-1348G14.1, RP11-343C2.9, RP5-1063M23.3, KRT26, PMP2, GP5, NDUFB4P6, KRABD5, MYO9A, ZNF251, C2CD3, ZNF471, TNRC6B, NDUFA3P2, RP11-317B17.4,
MFN1, LSM6, RP11-713H12.1, RP11-577H5.5, MTCO1P11, ALG11, NIBAN3, RP3-388M5.8, VNN2, SPATA6L, COG8, TRAPPC4, ACAA2, ZNF85, PPP1R13B, TP53AIP1, A2ML1, CDON, CTB-50L17.14, CAPS2, RP11-477L16.2, RPL7AP14, AC104058.1, RP11-452N17.1, AC007679.4,
PCM1, ZNF354B, SYNE2, ATP9B, CTD-3088G3.8, RP4-775C13.1, TANC1, DDX19A, ATXN3, LRRC10, RPL21P18, CEP44, CNOT11, DICER1, FAM228B, RP11-1264N5.1, RND1, VPS53, NKTR, XRRA1, KBTBD2, RASGRP4, CTC-470E21.1, C11orf98, AC016582.2,
RP11-848G14.5, ADAM32, RP11-106E7.1, CHD6, HTR1DP1, GAPDHP39, CPLANE1, ATRX, RP11-220I1.4, ALMS1, RP11-613M5.2, TMEM106A, ELMOD1, BAZ2B, AQR, SPTLC3, B4GALNT2, AP000769.1, RP11-201O14.2, UTRN, HOOK3, CTD-2206N4.4, UPK3BL1, KIAA1328, ZNF859P,
NMNAT1P1, FGD5, RP11-730A19.5, NOPCHAP1, ERCC6, WDR27, RP11-95J11.1, EFNA1, TIGD1, RP11-320P11.1, ANKRD36, RPAP2, ZNF561, SETX, PARP15, NFIB, ZNF585B, AKR1B10, PDCD6IPP2, STK33, HERC1, RPL23AP40, AC124312.1, RPL17P17, ZNF835,
SULT1B1, RP11-655B23.1, AC012454.4, RP1-134O19.3, ZNF418, BPIFB1, EIF5A2P1, RPL21P23, GTPBP8, CCDC169, DNM1P47, CTD-2554C21.2, MKRN5P, EIF5AP2, SZT2, SLC2A3P2, DAND5, OR52B6, GUSBP1, RP11-427P5.2, CUBN, RP11-98J23.1, TCAF2, MACF1, TBP,
TMC2, KLF17P1, MAGI3, CTD-2007H13.1, PCDHGA6, PHB1P2, IL15, GCNT1P1, AC011816.1, CDCA4P1, AC007312.3, TSGA10, WARS2, RPS26P21, RALGAPA2, HNRNPA1P3, SMAD2, LRBA, ZNF91, GOLGA2P5, KIF13A, GTF2H2B, ALPK1, AC022210.2, UBE2CP1,
ZNF544, MDN1, JCAD, CRYBG3, CTC-421K24.1, NCDN, BIRC6, OR52B5P, RP11-376N17.4, CLN5, ARHGEF38, KARS1, WDR7, YLPM1, CEBPA, CEP192, BLTP1, HOATZ, RP11-972L6.2, VPS13D, ZNF483, RP11-73E6.2, DDX10P1, TTC19, EFHC1,
VPS13C, MCPH1, RP11-15J10.9, ANKRD44, SEC61G, RP11-162G10.1, ZC3H11D, MTND2P11, RP11-384L8.2, DUXB, ARID1B, PPP1R8P1, TTC7B, MRPS33P2, TASOR, RASEF, AMZ2P2, RP5-1100E15.4, KMT2C, CYRIA, ADGB, GOLGB1, RP5-1115A15.2, ATP1B1P1, LRIG3,
RP5-1173P7.1, MTR, ZSCAN30, AGBL3, HLA-DPB2, NSD1, SORL1, FBXO15, CFLAR, ICE2, FSIP2, KIAA0825, DMD, YBX1P3, ELP3, REL, COMMD1, ALDH7A1P1, RP4-620E11.4, ASB9P1, RP11-33B1.1, FCRL5, OTUD4P1, RP11-342L8.2, CROCCP2
